RPAP3 (Homo sapiens): relations recorded in curated interaction databases

RPAP3 interacts with ACTR1A (BioGRID) [PMID 34079125]; ADRM1 (BioGRID) [PMID 35831314]; AGBL4 (BioGRID) [PMID 36674791]; AMOTL1 (HPRD) [PMID 16055720]; ANAPC1 (BioGRID) [PMID 17643375]; ANAPC2 (BioGRID) [PMID 34079125]; APP (BioGRID) [PMID 21832049]; ARID1A (HPRD) [PMID 16055720]; ASB7 (IntAct/BioGRID) [PMID 28514442, 33961781]; AURKB (BioGRID) [PMID 31586073]; BICD2 (BioGRID) [PMID 28718761]; BRCA1 (BioGRID) [PMID 22990118]; CACYBP (IntAct/BioGRID) [PMID 25036637]; CAD (HPRD) [PMID 16055720]; CAPZB (BioGRID) [PMID 26344197]; CCNA2 (BioGRID) [PMID 35831314]; CCNF (BioGRID) [PMID 36114006]; CCT5 (BioGRID) [PMID 17643375]; CDC37 (IntAct/BioGRID) [PMID 25036637]; CDC42 (HPRD) [PMID 14676191]; CEP104 (IntAct/BioGRID) [PMID 26638075]; CFDP1 (HPRD) [PMID 16055720]; CFTR (IntAct) [PMID 36012204]; CHTF18 (HPRD) [PMID 16055720]; CIT (BioGRID) [PMID 28561026].
RPAP3 interacts with CLPP (BioGRID) [PMID 33961781]; CLTC (BioGRID) [PMID 35831314]; CPSF1 (HPRD) [PMID 16055720]; CPSF6 (BioGRID/HPRD) [PMID 16055720, 35831314]; CRCP (BioGRID) [PMID 24981860]; CUL3 (IntAct/BioGRID) [PMID 21145461]; CYLD (BioGRID) [PMID 31762063]; DAPK1 (IntAct/BioGRID) [PMID 29513927]; DDX3X (HPRD) [PMID 16055720]; DHX30 (HPRD) [PMID 16055720]; DIAPH1 (HPRD) [PMID 16055720]; DNAAF10 (IntAct/BioGRID) [PMID 18538670, 19450687, 24981860, 25036637, 26344197, 28561026 and 2 more]; DNAJC11 (BioGRID) [PMID 33957083]; DPCD (IntAct/BioGRID) [PMID 25036637]; ECD (IntAct) [PMID 24656813]; EFTUD2 (BioGRID) [PMID 17643375, 28515276]; EGLN3 (BioGRID) [PMID 26972000]; EIF4A1 (BioGRID) [PMID 17643375]; EP300 (BioGRID) [PMID 33742100]; EPRS1 (HPRD) [PMID 16055720]; FAM120C (BioGRID) [PMID 29395067]; FBXO25 (BioGRID) [PMID 23940030]; FBXW11 (BioGRID) [PMID 25515538]; FKBP5 (BioGRID) [PMID 35271311]; FKBP8 (BioGRID) [PMID 35271311].
RPAP3 interacts with GBF1 (BioGRID) [PMID 31519766]; GPN1 (BioGRID) [PMID 17643375]; GPN3 (BioGRID) [PMID 33961781]; GRK6 (IntAct/BioGRID) [PMID 32707033]; GSPT1 (BioGRID) [PMID 35831314]; HDAC1 (BioGRID) [PMID 34709266]; HELLS (BioGRID) [PMID 17643375]; HNF4A (BIND) [PMID 14988562]; HNRNPF (BioGRID) [PMID 35831314]; HNRNPK (HPRD) [PMID 16055720]; HNRNPL (HPRD) [PMID 16055720]; HNRNPU (HPRD) [PMID 16055720]; HSP90AA1 (IntAct/DIP/BioGRID) [PMID 19875381, 21360678, 24794838, 25036637, 35271311]; HSP90AB1 (IntAct/DIP/BioGRID) [PMID 17643375, 24794838, 35271311]; HSPA4 (BioGRID) [PMID 28561026]; HSPA6 (BioGRID) [PMID 17643375]; HSPA8 (BioGRID) [PMID 35831314]; HSPB1 (IntAct/BioGRID) [PMID 25277244]; HSPH1 (BioGRID) [PMID 35831314]; HTRA2 (IntAct/BioGRID) [PMID 31617661]; IKBKG (IntAct/BioGRID) [PMID 20098747, 21184742]; IMMP1L (IntAct/BioGRID) [PMID 31617661]; IMMP2L (IntAct/BioGRID) [PMID 31617661]; INTS1 (BioGRID) [PMID 17643375]; IRAK1 (IntAct/BioGRID) [PMID 32707033].
RPAP3 interacts with ITCH (BioGRID) [PMID 16055720]; KBTBD4 (BioGRID) [PMID 33417871]; KDM1A (BioGRID) [PMID 34079125, 34709266]; KIF5B (BioGRID) [PMID 35831314]; KLC1 (BioGRID) [PMID 35831314]; KSR2 (IntAct/BioGRID) [PMID 32707033]; LARP1 (BioGRID) [PMID 35831314]; LDHD (IntAct/BioGRID) [PMID 26496610]; LMAN1 (BioGRID) [PMID 34079125]; LRCH2 (BioGRID) [PMID 17643375]; LRPPRC (BioGRID) [PMID 35831314]; LRRK2 (IntAct/BioGRID) [PMID 24510904]; LUC7L2 (BioGRID) [PMID 28561026]; MAP3K3 (IntAct) [PMID 14743216]; MAP4K1 (BioGRID) [PMID 32640226]; MCM3 (BioGRID) [PMID 35831314]; MFHAS1 (IntAct/BioGRID) [PMID 29513927]; MKS1 (IntAct/BioGRID) [PMID 26638075]; MYC (BioGRID) [PMID 29467282]; MYO3B (IntAct/BioGRID) [PMID 32707033]; MYZAP (BioGRID/HPRD) [PMID 16055720, 24981860]; NAA40 (BioGRID) [PMID 33916271]; NCBP1 (BioGRID) [PMID 35831314]; NCL (BioGRID) [PMID 35831314]; NEDD4 (BioGRID/HPRD) [PMID 16055720, 19953087].
RPAP3 interacts with NEK8 (IntAct/BioGRID) [PMID 26638075]; NFKBIA (BioGRID) [PMID 32912968]; NOP58 (BioGRID) [PMID 35271311]; NPHP1 (IntAct/BioGRID) [PMID 26638075]; NPHP4 (IntAct/BioGRID) [PMID 26638075]; NRBP1 (BioGRID) [PMID 35831314]; NTRK1 (BioGRID) [PMID 25921289]; NUDT21 (HPRD) [PMID 16055720]; OFD1 (IntAct/BioGRID) [PMID 26638075]; PARD6A (IntAct/BioGRID) [PMID 14676191]; PARD6B (HPRD) [PMID 14676191]; PDRG1 (IntAct/BioGRID/HPRD) [PMID 14676191, 17643375, 19450687, 24981860, 25036637, 31738558 and 1 more]; PFDN2 (IntAct/BioGRID) [PMID 17643375, 19450687, 24981860, 25036637, 28561026, 31738558 and 1 more]; PFDN5 (IntAct) [PMID 25036637]; PFDN6 (BioGRID) [PMID 17643375, 19450687, 24981860, 31738558, 33961781, 35271311]; PHF21A (BioGRID) [PMID 34709266]; PHGDH (IntAct/BioGRID) [PMID 25036637]; PHKA2 (BioGRID) [PMID 17643375]; PHLPP1 (IntAct/BioGRID) [PMID 27880917, 33397691]; PIDD1 (BioGRID) [PMID 21415862]; PIH1D1 (IntAct/BioGRID/HPRD) [PMID 14676191, 17643375, 19450687, 21078300, 22939629, 24656813 and 11 more]; PIK3CA (IntAct) [PMID 34591642]; PIP4K2C (BioGRID) [PMID 35831314]; PKN3 (IntAct/BioGRID) [PMID 32707033]; PLA2G4A (BioGRID) [PMID 35271311].
RPAP3 interacts with PLD2 (BioGRID) [PMID 35007762]; PML (BioGRID) [PMID 34795231]; POC1A (IntAct/BioGRID) [PMID 26638075]; POLR1A (IntAct/BioGRID) [PMID 17643375, 24981860, 26496610, 33961781]; POLR1B (BioGRID) [PMID 24981860]; POLR1C (BioGRID) [PMID 24981860, 28561026, 33961781, 35271311]; POLR1D (BioGRID) [PMID 24981860, 33961781, 35271311]; POLR1E (BioGRID) [PMID 24981860]; POLR1G (BioGRID) [PMID 24981860]; POLR1H (BioGRID) [PMID 24981860]; POLR2A (BioGRID/HPRD) [PMID 16055720, 17643375, 24981860, 28561026]; POLR2B (BioGRID/HPRD) [PMID 16055720, 17643375, 24981860, 28561026, 35271311]; POLR2C (BioGRID/HPRD) [PMID 16055720, 24981860, 34079125]; POLR2D (BioGRID) [PMID 24981860]; POLR2E (IntAct/BioGRID/HPRD) [PMID 16055720, 17643375, 19450687, 24981860, 25036637, 28561026 and 3 more]; POLR2F (BioGRID) [PMID 24981860, 33961781]; POLR2G (BioGRID) [PMID 24981860]; POLR2H (BioGRID) [PMID 24981860, 35271311]; POLR2I (BioGRID) [PMID 24981860]; POLR2J (BioGRID) [PMID 17643375, 24981860, 33961781, 35271311]; POLR2K (BioGRID) [PMID 24981860, 35271311]; POLR2L (BioGRID) [PMID 24981860, 33961781]; POLR2M (BioGRID/HPRD) [PMID 16055720, 24981860]; POLR3A (IntAct/BioGRID/HPRD) [PMID 16055720, 17643375, 24981860, 25036637, 28561026, 33961781]; POLR3B (BioGRID) [PMID 24981860, 33961781, 35271311].
RPAP3 interacts with POLR3D (BioGRID) [PMID 24981860, 33961781]; POLR3E (IntAct/BioGRID) [PMID 24981860, 26496610, 33961781]; POLR3H (BioGRID) [PMID 24981860]; POLR3K (BioGRID) [PMID 24981860, 33961781]; PPEF2 (IntAct/BioGRID) [PMID 27880917]; PPFIA1 (BioGRID) [PMID 35831314]; PPP1CA (IntAct/BioGRID) [PMID 17643375, 26186194, 27173435, 27880917, 28330616, 28514442 and 1 more]; PPP1CB (IntAct/BioGRID) [PMID 27173435]; PPP1CC (IntAct/BioGRID) [PMID 24366813, 26186194, 28330616, 28514442, 28561026, 30344098 and 1 more]; PPP1R3A (BioGRID) [PMID 24366813]; PPP1R7 (IntAct/BioGRID) [PMID 27173435]; PPP2R1A (BioGRID) [PMID 35831314]; PRDX4 (BioGRID) [PMID 35831314]; PRIM1 (BioGRID) [PMID 35831314]; PRKACG (IntAct/BioGRID) [PMID 32707033]; PRKCI (HPRD) [PMID 14676191]; PRKCZ (HPRD) [PMID 14676191]; PRPF8 (BioGRID/HPRD) [PMID 16055720, 28515276, 34079125]; PRPS1 (IntAct/BioGRID) [PMID 25036637]; PSKH2 (IntAct/BioGRID) [PMID 32707033]; PSMB6 (BioGRID) [PMID 35831314]; PTDSS2 (BioGRID) [PMID 35271311]; PTGES3 (BioGRID) [PMID 35271311]; PURA (BioGRID) [PMID 35831314]; RAD50 (BioGRID) [PMID 35831314].
RPAP3 interacts with RAPGEF2 (HPRD) [PMID 16055720]; RECQL4 (BioGRID) [PMID 29229926]; RFC5 (BioGRID) [PMID 17643375]; RGPD1 (BioGRID) [PMID 17643375]; RGPD2 (BioGRID) [PMID 17643375]; RIPK4 (IntAct/BioGRID) [PMID 26972000]; RNH1 (BioGRID) [PMID 35831314]; RPAP2 (BioGRID/HPRD) [PMID 16055720, 17643375, 24981860, 35271311]; RPRD1A (BioGRID) [PMID 24981860]; RPRD1B (BioGRID) [PMID 24981860, 33961781]; RPRD2 (BioGRID) [PMID 24981860]; RPS10 (BioGRID) [PMID 35831314]; RPS3A (HPRD) [PMID 16055720]; RUVBL1 (IntAct/BioGRID) [PMID 19450687, 20371770, 25036637, 28514442, 28561026, 29662061 and 4 more]; RUVBL2 (IntAct/BioGRID) [PMID 17643375, 19180575, 19450687, 25036637, 28561026, 29662061 and 4 more]; SAMM50 (BioGRID) [PMID 32877691]; SAP130 (BioGRID) [PMID 35831314]; SBF1 (IntAct/BioGRID) [PMID 25659891, 27880917]; SEC23IP (BioGRID) [PMID 35831314]; SFN (BioGRID) [PMID 35831314]; SLFN11 (BioGRID) [PMID 33536335]; SLK (BioGRID) [PMID 35831314]; SMARCC1 (HPRD) [PMID 16055720]; SRSF7 (HPRD) [PMID 16055720]; ST13 (BioGRID) [PMID 35831314].
RPAP3 interacts with STAU1 (BioGRID) [PMID 36232890]; STIL (IntAct/BioGRID) [PMID 26638075]; STIP1 (BioGRID) [PMID 35271311]; STK11 (IntAct/BioGRID) [PMID 14676191]; STX12 (BioGRID) [PMID 35271311]; SUGT1 (IntAct/BioGRID/HPRD) [PMID 14676191, 25036637]; SUPT6H (BioGRID) [PMID 33961781]; TANGO6 (BioGRID) [PMID 28561026]; TELO2 (IntAct/BioGRID) [PMID 20801936, 24656813]; TERF1 (IntAct/BioGRID) [PMID 21044950]; TGFBR1 (BIND/HPRD) [PMID 15761153]; TGM2 (BioGRID) [PMID 35831314]; THRAP3 (HPRD) [PMID 16055720]; TIPARP (BioGRID) [PMID 35439318]; TM9SF4 (IntAct/BioGRID) [PMID 26496610]; TPTE (BioGRID) [PMID 27432908]; TRIM33 (BioGRID) [PMID 35831314]; TRIM67 (BioGRID) [PMID 36215168]; TSC1 (BioGRID/HPRD) [PMID 14676191, 28561026]; TTI1 (IntAct/BioGRID) [PMID 20371770]; TTI2 (IntAct/BioGRID) [PMID 20801936]; URI1 (IntAct/BioGRID/HPRD) [PMID 16055720, 17643375, 19450687, 23667685, 24981860, 25036637 and 5 more]; USP19 (IntAct/BioGRID) [PMID 25036637]; UXT (IntAct/BioGRID) [PMID 17643375, 19450687, 24981860, 25036637, 28514442, 31738558 and 1 more]; VIM (BioGRID) [PMID 35831314].
RPAP3 interacts with WBP2 (HPRD) [PMID 16055720]; WWOX (BioGRID) [PMID 24550385]; WWP2 (BioGRID) [PMID 25071155, 31048545]; XPO1 (BioGRID) [PMID 26673895]; YBX1 (HPRD) [PMID 16055720]; YWHAB (BioGRID) [PMID 35831314]; YWHAE (BioGRID) [PMID 35831314]; YWHAG (BioGRID) [PMID 35831314]; ZNF24 (BioGRID) [PMID 35831314]; ZNHIT2 (IntAct/BioGRID) [PMID 25036637, 28561026]; ZRANB1 (BioGRID) [PMID 35944360].
RPAP3 is in a complex with PIH1D1 (IntAct) [PMID 14681455, 29662061, 31738558]; RUVBL1 (IntAct) [PMID 14681455, 29662061, 29844425, 31738558]; RUVBL2 (IntAct) [PMID 14681455, 29662061, 29844425, 31738558].